GO term: vacuole
Species: Bos taurus
Database: Gene Ontology annotations
Description: A closed structure, found only in eukaryotic cells, that is completely surrounded by unit membrane and contains liquid material. Cells contain one or several vacuoles, that may have different functions from each other. Vacuoles have a diverse array of functions. They can act as a storage organelle for nutrients or waste products, as a degradative compartment, as a cost-effective way of increasing cell size, and as a homeostatic regulator controlling both turgor pressure and pH of the cytosol.
Identifier: GO:0005773
Parent terms: is a intracellular membrane-bounded organelle; part of cytoplasm
Child terms with annotated genes: storage vacuole (1); lytic vacuole (450); vacuolar membrane (310); vacuolar lumen (24); autophagosome (97); acrosomal matrix (2)
Aspect: cellular component
Further genes annotated only to more specific terms: 524
Evidence codes: IBA biological aspect of ancestor; IEA electronic annotation

Genes annotated directly (1):
- NAGLU (N-acetyl-alpha-glucosaminidase): is active in, IEA

Genes annotated directly: located in, IEA (6):
CD74, MFSD8, RB1CC1, TBC1D12, TBC1D14, VPS41

Genes annotated directly: is active in, IBA (8):
- CTSH (cathepsin H)
- CTSK (cathepsin K)
- CTSS (cathepsin S)
- CTSV (cathepsin V)
- CTSZ (cathepsin Z)
- GGH (gamma-glutamyl hydrolase)
- TINAG (tubulointerstitial nephritis antigen)
- TINAGL1 (tubulointerstitial nephritis antigen like 1)
